Organism: Homo sapiens
Source: miEAA, miRTarBase mature

microRNAs (28):
- hsa-let-7e-5p
- hsa-miR-101-3p
- hsa-miR-1238-3p
- hsa-miR-130b-3p
- hsa-miR-144-3p
- hsa-miR-338-3p
- hsa-miR-375-3p
- hsa-miR-3925-3p
- hsa-miR-4287
- hsa-miR-4427
- hsa-miR-4530
- hsa-miR-4680-3p
- hsa-miR-4685-3p
- hsa-miR-4691-5p
- hsa-miR-4768-5p
- hsa-miR-5088-3p
- hsa-miR-5187-3p
- hsa-miR-545-5p
- hsa-miR-548p
- hsa-miR-582-5p
- hsa-miR-670-3p
- hsa-miR-6749-3p
- hsa-miR-6792-3p
- hsa-miR-6833-3p
- hsa-miR-6845-3p
- hsa-miR-6873-3p
- hsa-miR-766-3p
- hsa-miR-942-5p

microRNA set: PHF3
